ING5
Homo sapiens, miEAA, NPInter mature

microRNAs (4):
hsa-miR-149-3p, hsa-miR-543, hsa-miR-665, hsa-miR-423-5p
